# sodium:phosphate symporter activity

Organism: Rattus norvegicus
Source: Gene Ontology annotations
Aspect: molecular function
Evidence codes: EXP inferred from experiment; IBA biological aspect of ancestor; IC inferred by curator; IDA direct assay; IEA electronic annotation; IMP mutant phenotype; ISO sequence orthology; ISS sequence or structural similarity; TAS traceable author statement

Enables the transfer of a solute or solutes from one side of a membrane to the other according to the reaction: Na+(out) + phosphate(out) = Na+(in) + phosphate(in).

Genes annotated directly (12):
- Slc17a7 (solute carrier family 17 member 7): enables, IDA PMID:29642010; IC PMID:33440152; IEA; ISO
- Slc20a1 (solute carrier family 20 member 1): enables, EXP PMID:9528951; IBA; IEA; ISO
- Slc17a2 (solute carrier family 17, member 2): enables, ISO
- Slc34a3 (solute carrier family 34 member 3): enables, IMP PMID:11880379; IEA; IBA; ISO
- Slc17a6 (solute carrier family 17 member 6): enables, IDA PMID:17046815; IDA PMID:29642010; ISO
- Slc17a8 (solute carrier family 17 member 8): enables, ISS; IEA; ISO
- Slc34a2 (solute carrier family 34 member 2): enables, IDA PMID:12893629; IEA; IBA; ISO
- Slc17a3 (solute carrier family 17 member 3): enables, TAS PMID:12861119
- Slc17a4 (solute carrier family 17, member 4): enables, ISO
- Slc20a2 (solute carrier family 20 member 2): enables, IDA PMID:19073637; IDA PMID:8041748; IBA; IEA; 1 more
- Slc34a1 (solute carrier family 34 member 1): enables, IDA PMID:10198426; IDA PMID:10370077; IMP PMID:10926678; IDA PMID:8327470; 5 more
- Slc17a1 (solute carrier family 17 member 1): enables, TAS PMID:8867793; ISS; ISO

Identifier: GO:0005436
Synonyms: sodium/phosphate symporter activity
Parent terms: is a phosphate transmembrane transporter activity; is a solute:sodium symporter activity
Child terms with annotated genes: high-affinity phosphate:sodium symporter activity (1)
